Gene list: defense response to bacterium (GO:0042742)
Species: Caenorhabditis elegans
Database: WormEnrichr library GO Biological Process 2018
Set type: genes annotated to a Gene Ontology biological process

Genes (96):
thn-2, mev-1, irg-2, C50F4.8, lec-8, pgp-3, spg-7, F53A9.8, spp-5, unc-32, daf-1, dkf-2, atg-16.2, col-179, T19D12.4, dkf-1, lgg-1, adh-1, spp-1, gcy-35, atp-2, acdh-1, mbug-1, clec-70, eef-2,
maoc-1, his-16, hlh-30, clec-264, goa-1, nsy-1, cyp-37B1, dct-17, spp-2, lipl-5, nhr-112, gst-1, ssp-37, cebp-2, dbl-1, smk-1, F59A7.2, daf-3, F43C11.7, pqm-1, endu-2, abf-2, ilys-3, ttr-21, his-10,
daf-16, C49C3.9, lgg-2, mlk-1, gpa-2, hsf-1, bar-1, irg-5, fic-1, atfs-1, nlp-31, gpa-3, T25B9.9, ilys-2, prx-11, ced-1, nlp-27, tol-1, sca-1, gale-1, irg-1, spp-12, aqp-1, irg-4, clec-61,
zip-2, clec-52, clec-71, sek-1, pgp-1, Y43C5A.3, dod-24, tir-1, egl-30, F41C3.8, dod-22, math-38, spp-3, pmk-1, vab-9, clec-60, R08F11.7, thn-1, drd-50, atf-7, skpo-1
